Organism: Homo sapiens
Source: DSigDB
Evidence: text mining of abstracts

Genes named with it (3):
- CYGB (cytoglobin): PMID 24428683, 21375273, 20045946, 24319713, 23336999, 21245286
- CYP2C8 (cytochrome P450 family 2 subfamily C member 8): PMID 24428683, 21757329, 22448362, 23466445, 23466445, 23466445
- BBS9 (Bardet-Biedl syndrome 9): PMID 21439120, 23466445, 22396906, 24170571, 21669924

Compound: AMINOPYRINE
